homologous chromosome segregation
Homo sapiens, Gene Ontology annotations

The cell cycle process in which replicated homologous chromosomes are organized and then physically separated and apportioned to two sets during the first division of the meiotic cell cycle. Each replicated chromosome, composed of two sister chromatids, aligns at the cell equator, paired with its homologous partner; this pairing off, referred to as synapsis, permits genetic recombination. One homolog (both sister chromatids) of each morphologic type goes into each of the resulting chromosome sets.

Identifier: GO:0045143
Synonyms: meiosis I, chromosome segregation
Parent terms: is a meiotic chromosome segregation; part of meiosis I
Child terms with annotated genes: homologous chromosome pairing at meiosis (44); meiotic metaphase I homologous chromosome alignment (1); homologous chromosome movement towards spindle pole in meiosis I anaphase (1); chromosome localization to nuclear envelope involved in homologous chromosome segregation (6)
Aspect: biological process
Evidence codes: IBA biological aspect of ancestor; ISS sequence or structural similarity

Genes annotated directly (1):
- MEIKIN (meiotic kinetochore factor): involved in, ISS; IBA

Genes annotated directly: involved in, IBA (5):
- PTTG1 (PTTG1 regulator of sister chromatid separation, securin)
- PTTG2 (pituitary tumor-transforming 2)
- PTTG3P (pituitary tumor-transforming 3, pseudogene)
- SGO1 (shugoshin 1)
- SGO2 (shugoshin 2)

Further genes annotated to more specific terms (47):
- TERB1 (telomere repeat binding bouquet formation protein 1)
- SYCE3 (synaptonemal complex central element protein 3)
- IHO1 (interactor of HORMAD1 1)
- SKP1 (S-phase kinase associated protein 1)
- KASH5 (KASH domain containing 5)
- SYCP2 (synaptonemal complex protein 2)
- PSMC3IP (PSMC3 interacting protein)
- SYCP1 (synaptonemal complex protein 1)
- TEX15 (testis expressed 15, meiosis and synapsis associated)
- MND1 (meiotic nuclear divisions 1)
- HORMAD2 (HORMA domain containing 2)
- C14orf39 (chromosome 14 open reading frame 39)
- MEIOC (meiosis specific with coiled-coil domain)
- SHOC1 (shortage in chiasmata 1)
- ZWINT (ZW10 interacting kinetochore protein)
- DMC1 (DNA meiotic recombinase 1)
- SYCP3 (synaptonemal complex protein 3)
- FMN2 (formin 2)
- SUN1 (Sad1 and UNC84 domain containing 1)
- MSH5 (mutS homolog 5)
- TERB2 (telomere repeat binding bouquet formation protein 2)
- BAG6 (BAG cochaperone 6)
- MAJIN (membrane anchored junction protein)
- RNF212B (ring finger protein 212B)
- ZCWPW1 (zinc finger CW-type and PWWP domain containing 1)
- SYCE1 (synaptonemal complex central element protein 1)
- MEI4 (meiotic double-stranded break formation protein 4)
- SYCE2 (synaptonemal complex central element protein 2)
- TEX12 (testis expressed 12)
- M1AP (meiosis 1 associated protein)
- P3H4 (prolyl 3-hydroxylase family member 4 (inactive))
- SPIDR (scaffold protein involved in DNA repair)
- MEIOB (meiosis specific with OB-fold)
- TRIP13 (thyroid hormone receptor interactor 13)
- C1orf146 (chromosome 1 open reading frame 146)
- RNF212 (ring finger protein 212)
- PRDM9 (PR/SET domain 9)
- TEX11 (testis expressed 11)
- SIRT7 (sirtuin 7)
- STAG3 (STAG3 cohesin complex component)
- FANCD2 (FA complementation group D2)
- CCNB1IP1 (cyclin B1 interacting protein 1)
- ANKRD31 (ankyrin repeat domain 31)
- FBXO47 (F-box protein 47)
- HORMAD1 (HORMA domain containing 1)
- SPATA22 (spermatogenesis associated 22)
- SYCE1L (synaptonemal complex central element protein 1 like)
